Organism: Arabidopsis thaliana
Source: Gene Ontology annotations (part 2 of 3)
Aspect: molecular function
Evidence codes: IBA biological aspect of ancestor; IDA direct assay; IEA electronic annotation; IMP mutant phenotype; IPI physical interaction; ISS sequence or structural similarity

Genes annotated directly, continued:
- CRF5: enables, IPI with NIA2, ALN, GLT1 PMID:30356219; IPI with CLE44 PMID:31806676; IBA
- CRF6: enables, IPI with AT4G35160 PMID:25352272; IPI with AT4G35160 PMID:25533953; IPI with NAC3 PMID:27923776; IBA
- CRF7: enables, IPI with IRX9 PMID:25533953; IPI with MSI1 PMID:27650334; IPI with SHY2, NAC080 PMID:27923776; IPI with MDH, PGI1, GDH2 PMID:30356219; 1 more
- CRF8: enables, IPI with CYP79F1, SOT17, AT2G25450, AT2G31790 PMID:25352272; IPI with GXM3, CYP79F1, SOT17, AT2G25450 PMID:25533953; IPI with CLF, FIE, MSI1 PMID:27650334; IPI with ETC1, SHY2, MYB93, AT1G58220 PMID:27923776; 3 more
- CUC1: enables, IPI with ARF6 PMID:30356219; IPI with PHB, BHLH32, REV PMID:31806676; IBA
- CUC2: enables, IPI with 4CL1, IRX1, IRX14, IRX3 PMID:25533953; IPI with ARF6, AFB2 PMID:30356219; IPI with IAA12, GSK1, WOX14, LBD4 PMID:31806676; IBA
- CUC3: enables, IPI with ERL2, REV PMID:31806676; IBA
- DAG1: enables, IPI with PHB PMID:21245844; IPI with PHV PMID:22037706; IPI with PHB PMID:22037706; IPI with REV PMID:22037706; 4 more
- DDF1: enables, IPI with PHV PMID:22037706; IPI with KNAT7 PMID:22037706; IPI with VND7 PMID:22037706; IPI with PHB PMID:22037706; 12 more
- DEAR2 (DREB and EAR motif protein 2): enables, IPI with CNX2, BEL1 PMID:30356219; IPI with HP6 PMID:31806676; IBA
- DEAR3 (DREB and EAR motif protein 3): enables, IPI with KNAT7, IRX9 PMID:25533953; IBA
- DOF1: enables, IPI with REV PMID:22037706; IPI with IRX9 PMID:25533953; IPI with PHV, LBD4, PHB, REV PMID:31806676; IBA
- DOF2: enables, IPI with REV PMID:22037706; IPI with REV PMID:25533953; IPI with REV PMID:31806676; IBA
- DOF2.4: enables, IPI with PHB PMID:22037706; IPI with REV PMID:22037706; IPI with GSTF9 PMID:25352272; IPI with GSTF9 PMID:25533953; 3 more
- DOF6: enables, IPI with MIR399b PMID:21245844; IPI with PHV PMID:22037706; IPI with PHB PMID:22037706; IPI with TMO6 PMID:22037706; 7 more
- DPBF2: enables, IPI with IRX14 PMID:25533953
- DREB19: enables, IPI with PHB PMID:22037706; IPI with REV PMID:22037706; IPI with BCAT3, AOP3, AOP2, CYP83B1 PMID:25352272; IPI with BLH3, PHB, PGSIP1, BCAT3 PMID:25533953; 3 more
- DREB1A: enables, IPI with CYP98A3, HCT PMID:25533953
- DREB26 (Integrase-type DNA-binding superfamily protein): enables, IPI with REV PMID:22037706; IPI with SUR1, AT2G25450, BCAT3, MYB76 PMID:25352272; IPI with GUT2, 4CL1, SUR1, AT2G25450 PMID:25533953; IPI with EMF2 PMID:27650334; 3 more
- DREB2A: enables, IPI with PHV PMID:22037706; IPI with BHLH32 PMID:22037706; IPI with CYP79F1, FMO GS-OX2, GSTF11 PMID:25352272; IPI with CYP79F1, PHV, FMO GS-OX2, VND7 PMID:25533953; 4 more
- DREB2B: enables, IPI with TCP10 PMID:21245844; IBA
- EBP: enables, IPI with FMO GS-OX3 PMID:25352272; IPI with FMO GS-OX3, IRX12, IRX3, REV PMID:25533953; IPI with BEL1 PMID:30356219; IPI with REV PMID:31806676; 1 more
- EBS: enables, IDA PMID:25281686; IBA; IEA
- EDF3: enables, IPI with HB52 PMID:22037706; IPI with CYP79F1, FMO GS-OX2, FMO GS-OX4, GSTF11 PMID:25352272; IPI with CYP79F1, FMO GS-OX2, FMO GS-OX4, CYP98A3 PMID:25533953; IPI with IAA5, CRF8, WRKY66, AMS PMID:27923776; 4 more
- EEL (Basic-leucine zipper (bZIP) transcription factor family protein): enables, IPI with FMO GS-OX1, MYB29 PMID:25352272; IPI with 4CL1, 4CL1, FMO GS-OX1, IRX9 PMID:25533953; IPI with TOPP1, GLT1 PMID:30356219
- EIL1: enables, IPI with GSTF11 PMID:25352272; IPI with C4H, GSTF11 PMID:25533953; IEA
- EIL3: enables, IPI with IRX9, AT4G28370, IRX6, GH9A1 PMID:25533953; IPI with WRKY40 PMID:27923776; IPI with mMDH2, AT3G60750, GDH2, BEL1 PMID:30356219; IPI with WOL, IAA29, ERL2 PMID:31806676; 1 more
- EIN3: enables, IPI with EDS16 PMID:19717619; IPI with SHR PMID:22037706; IDA PMID:26134166; IPI with ERF3 PMID:27923776; 2 more
- EMF2: enables, IPI with GDH2 PMID:30356219
- ERF-1: enables, IPI with AGL21 PMID:27923776; IBA
- ERF1: enables, IPI with RFNR1 PMID:30356219; IBA
- ERF10 (ERF domain protein 10): enables, IPI with IRX12, IRX1, IRX14, IRX6 PMID:25533953
- ERF104: enables, IPI with VND7 PMID:22037706; IPI with VND7, IRX6 PMID:25533953; IPI with GSR2, MDH, PGI1 PMID:30356219
- ERF11: enables, IPI with IRX6 PMID:25533953; IPI with MYB41 PMID:27923776
- ERF13: enables, IPI with CYP79F1 PMID:25352272; IPI with CYP79F1, CYP98A3, IRX1, IRX14 PMID:25533953; IPI with AT5G52660 PMID:27923776; IBA
- ERF14 (Ethylene-responsive element binding factor 14): enables, IPI with IRX12, IRX14, IRX6, IRX3 PMID:25533953
- ERF15: enables, IPI with SHY2, AT1G58220, WRKY40, AT3G11580 PMID:27923776; IPI with DREB26, NIA2, NAC1, TOPP3 PMID:30356219; IPI with IAA12, WOX14, LBD4, AT1G68810 PMID:31806676; IBA
- ERF2: enables, IPI with CCR1, IRX12, PAL4, IRX1 PMID:25533953; IPI with SHY2, AT1G14580, BZIP60, AT1G58220 PMID:27923776; IPI with DREB26, GSR2, AGL44, GLN1.3 PMID:30356219; IPI with LBD4, BHLH32 PMID:31806676; 1 more
- ERF3: enables, IPI with AT2G31790, AOP2 PMID:25352272; IPI with GXM3, AT2G31790, IRX9, AOP2 PMID:25533953; IPI with FIE PMID:27650334; IPI with AT1G58220, AT3G23690, KNAT5, AGL21 PMID:27923776; 2 more
- ERF38: enables, IPI with CESA4, GH9A1 PMID:25533953; IBA
- ERF4: enables, IPI with AT2G31790 PMID:25352272; IPI with PHV, BGLU46, VND7, C4H PMID:25533953; IPI with FIE PMID:27650334; IPI with MYB93, BZIP60, AT1G58220, ZFHD1 PMID:27923776; 2 more
- ERF5: enables, IPI with AOP2, MYB76 PMID:25352272; IPI with AOP2, MYB76, IRX6 PMID:25533953; IPI with TGA9, AT1G58220, ERF13, PLT1 PMID:27923776; IPI with GSR2, MDH, GLT1 PMID:30356219
- ERF53: enables, IPI with FMO GS-OX4, SUR1, CYP83B1 PMID:25352272; IPI with FMO GS-OX4, SUR1, CYP83B1 PMID:25533953; IPI with FIE PMID:27650334; IPI with GSR2, CNX2, CIPK8 PMID:30356219
- ERF6: enables, IPI with VND7, PAL4 PMID:25533953; IPI with SHY2, AT1G58220, NAC3, SHR PMID:27923776; IPI with AFB3, GLN1.3, PGI1, GLT1 PMID:30356219; IPI with AT1G68810 PMID:31806676
- ERF7: enables, IPI with BHLH32 PMID:22037706; IPI with SUR1, AT2G31790 PMID:25352272; IPI with SUR1, AT2G31790, IRX12, IRX6 PMID:25533953; IPI with BHLH32 PMID:31806676
- ERF73: enables, IPI with NIR1 PMID:30356219; IPI with HB-8 PMID:31806676; IBA
- ERF8 (ethylene response factor 8): enables, IPI with GLT1 PMID:30356219
- ERF9 (erf domain protein 9): enables, IPI with SOT17, FMO GS-OX2, FMO GS-OX3, SUR1 PMID:25352272; IPI with GXM3, MYB52, SOT17, BGLU46 PMID:25533953; IPI with FIE, MSI1 PMID:27650334; IPI with ETC1, SHY2, MYB93, BZIP60 PMID:27923776; 2 more
- ESE1: enables, IPI with CESA4 PMID:25533953; IBA
- ESR1: enables, IPI with AT1G68810, BHLH32 PMID:31806676
- ETT: enables, IPI with ARF6 PMID:30356219; IBA
- FBH3: enables, IDA PMID:23779086; IPI with SHN3 PMID:27923776; IPI with LBD4 PMID:31806676; IEA
- FLC: enables, IPI with GDH2 PMID:30356219
- FLP: enables, IPI with FMO GS-OX2, FMO GS-OX3, SUR1, AT2G25450 PMID:25352272; IPI with FMO GS-OX2, FMO GS-OX3, SUR1, AT2G25450 PMID:25533953; IPI with MSI1 PMID:27650334; IPI with GSR2, MDH, PGI1 PMID:30356219; 1 more
- FZF: enables, IPI with GDH2 PMID:30356219
- GAI: enables, IPI with 4CL1 PMID:25533953
- GATA1: enables, IDA PMID:12504119; IPI with CLF PMID:27650334; IPI with GAI, NAC032, NAC041, AGL21 PMID:27923776; IPI with NRT1.1, AFB3, CIPK23, TSD2 PMID:30356219; 1 more
- GATA12: enables, IPI with PGSIP1 PMID:25533953; IPI with CLF PMID:27650334; IPI with GAI, IAA5, WRKY66, HB6 PMID:27923776; IPI with NRT1.1, AFB3, TSD2, CCA1 PMID:30356219; 1 more
- GATA15: enables, IPI with VND7 PMID:25533953; IBA
- GATA16: enables, IPI with IRX6 PMID:25533953; IBA; IEA
- GATA17: enables, IPI with ERF73, ERF13 PMID:27923776; IBA
- GATA19: enables, IPI with PAL4 PMID:25533953; IPI with GDH2 PMID:30356219; IBA
- GATA20: enables, IPI with MIR399b PMID:21245844; IPI with GDH2 PMID:30356219; IBA
- GATA23: enables, IPI with ERF13 PMID:27923776; IBA; IEA
- GATA26 (GATA transcription factor 26): enables, IPI with GUT2 PMID:25533953; IPI with MEA PMID:27650334; IBA
- GATA3: enables, IPI with CYP83A1 PMID:25352272; IPI with CYP83A1, CESA4 PMID:25533953; IPI with NAC032, ERF13, HB-3, RHL41 PMID:27923776; IBA
- GATA4: enables, IPI with PGSIP1, GLP10 PMID:25533953; IPI with CLF PMID:27650334; IPI with ZFHD1, AGL21, NAC080, TLP11 PMID:27923776; IPI with TSD2, iPGAM2, ARF18, GS2 PMID:30356219; 1 more
- GATA5: enables, IPI with IRX6 PMID:25533953; IPI with GAI, AGL21, NAC080 PMID:27923776; IPI with NRT1.1, AFB3, ELF3, CNX2 PMID:30356219; IBA
- GATA9: enables, IPI with PGSIP1 PMID:25533953; IPI with CLF PMID:27650334; IPI with NRT1.1, AFB3, TSD2, CNX2 PMID:30356219; IBA
- GBF1: enables, IPI with BHLH32 PMID:22037706; IPI with MYB46 PMID:22037706; IPI with HB52 PMID:22037706; IPI with CYP79F1, FMO GS-OX4, GSTF11 PMID:25352272; 5 more
- GBF2: enables, IPI with FMO GS-OX5, CYP79F1, FMO GS-OX2, AT2G25450 PMID:25352272; IPI with FMO GS-OX5, CYP79F1, 4CL1, BGLU46 PMID:25533953; IPI with SHY2, ZFHD1, ERF13, MYB12 PMID:27923776; IPI with AFB3, DREB26, NAC1, AT1G64530 PMID:30356219; 2 more
- GBF3: enables, IPI with MYB46 PMID:22037706; IPI with FMO GS-OX1, SUR1, BCAT3 PMID:25352272; IPI with FMO GS-OX1, SUR1, IRX9, IRX12 PMID:25533953; IPI with FIE PMID:27650334; 4 more
- GBF4: enables, IPI with MYB63, MYB63 PMID:25533953
- GBF6: enables, IPI with IRX12 PMID:25533953; IBA
- GIS: enables, IPI with CYP98A3, REV PMID:25533953; IPI with REV PMID:31806676; IBA
- GL2: enables, IPI with IRX1, IRX14 PMID:25533953; IBA
- GNC: enables, IDA PMID:22102866; IBA; IEA
- GPRI1: enables, IDA PMID:19376934; IBA
- GRF1: enables, IPI with SOT17, IMD3, FMO GS-OX2, FMO GS-OX3 PMID:25352272; IPI with SOT17, PHV, IMD3, BGLU46 PMID:25533953; IPI with FIE PMID:27650334; IPI with NRT1.1, AT1G64530, GSR2, NRT1:2 PMID:30356219; 2 more
- GRF2: enables, IPI with AT1G64530, GLT1 PMID:30356219; IBA
- GRF3: enables, IPI with MIR167c PMID:21245844; IPI with BHLH32 PMID:22037706; IPI with HB52 PMID:22037706; IPI with SOT17, AT2G31790, CYP83B1 PMID:25352272; 4 more
- GT-1: enables, IPI with CYP98A3 PMID:25533953
- HAM1: enables, IPI with BGLU46 PMID:25533953
- HAT1: enables, IPI with IRX9 PMID:25533953; IBA
- HAT14: enables, IPI with ASN2 PMID:30356219; IBA
- HAT22: enables, IPI with AT3G23090, IRX1, IRX14, AT5G60720 PMID:25533953; IPI with MYB61, ZML2, NAP, AT2G28710 PMID:27923776; IPI with UPM1, ASN2 PMID:30356219; IPI with TMO6 PMID:31806676; 1 more
- HB-12: enables, IPI with AT2G25450, AOP2, MYB76 PMID:25352272; IPI with AT2G25450, AOP2, MYB76 PMID:25533953; IPI with MYB61 PMID:27923776; IPI with TOPP3, ASN2 PMID:30356219; 1 more
- HB-3: enables, IPI with PHB PMID:22037706; IPI with AOP3 PMID:25352272; IPI with AOP3 PMID:25533953; IPI with PHB PMID:31806676; 1 more
- HB-7: enables, IPI with AT2G28710 PMID:27923776; IPI with ASN2 PMID:30356219; IEA; IBA
- HB-8: enables, IPI with AFB2 PMID:30356219; IBA
- HB16 (homeobox protein 16): enables, IPI with BBX16 PMID:30356219; IEA
- HB18: enables, IPI with ZFP3 PMID:21245844; IBA
- HB21: enables, IPI with SUR1, PMSR3, MAM1 PMID:25352272; IPI with SUR1, FRA8, IRX1, PMSR3 PMID:25533953; IPI with FIE, EMF2 PMID:27650334; IPI with CIPK23, AT1G64530, GSR2, ALAAT2 PMID:30356219; 1 more
- HB22: enables, IPI with IRX9, CYP98A3 PMID:25533953; IBA
- HB23 (homeobox protein 23): enables, IPI with FRA8, IRX1, AT5G60720 PMID:25533953; IPI with EMF2 PMID:27650334; IPI with AT1G64530, ALAAT2, NIA1, NIR1 PMID:30356219; IPI with IAA12, WOX14, LBD4, SKdZeta PMID:31806676; 1 more
- HB25: enables, IPI with 4CL1, IRX9, IRX1, IRX14 PMID:25533953; IBA
- HB30: enables, IPI with PHB PMID:22037706; IPI with TMO6 PMID:22037706; IPI with FMO GS-OX2, FMO GS-OX1, BZO1, SUR1 PMID:25352272; IPI with 4CL1, FMO GS-OX2, FMO GS-OX1, BZO1 PMID:25533953; 4 more
- HB32: enables, IPI with 4CL1, CYP98A3 PMID:25533953; IBA
- HB33: enables, IPI with FMO GS-OX2, AT2G31790 PMID:25352272; IPI with FMO GS-OX2, AT2G31790, IRX9, AT5G60720 PMID:25533953; IPI with ARF6, CIPK8 PMID:30356219; IPI with TMO6 PMID:31806676; 1 more
- HB34: enables, IPI with PHB PMID:22037706; IPI with FMO GS-OX2, FMO GS-OX1, SUR1, AT2G25450 PMID:25352272; IPI with FMO GS-OX2, FMO GS-OX1, SUR1, AT2G25450 PMID:25533953; IPI with CLF, FIS2, FIE PMID:27650334; 3 more
- HB40: enables, IPI with LOG4 PMID:31806676
- HB5: enables, IPI with NAP PMID:27923776; IPI with TOPP3 PMID:30356219
- HB52: enables, IPI with FMO GS-OX1, SUR1, AOP2, MYB28 PMID:25352272; IPI with FMO GS-OX1, SUR1, AOP2, MYB28 PMID:25533953; IPI with NF-YA5, AT2G41225, NAXT1, GBF2 PMID:30356219
- HB6: enables, IPI with CYP98A3 PMID:25533953; IPI with MEA PMID:27650334; IPI with AT2G28710, AT5G59450 PMID:27923776; IPI with DREB26, BBX16, NRT2.4 PMID:30356219; 1 more
- HBI1: enables, IPI with MIR166g PMID:21245844
- HCA2: enables, IPI with REV PMID:31806676; IBA
- HD2C: enables, IPI with PMSR3 PMID:25352272; IPI with PMSR3 PMID:25533953
- HDG1: enables, IPI with IRX14 PMID:25533953; IPI with AFB2 PMID:30356219; IBA
- HDG11: enables, IPI with EXPA5 PMID:24821957; IPI with IRX9, IRX1, IRX3, CESA4 PMID:25533953; IPI with ARF6 PMID:30356219; IBA
- HDG2: enables, IPI with CESA5 PMID:33631797; IBA
- HFR1: enables, IPI with TOPP1, ACS9, GATA5, LBD37 PMID:30356219; IPI with BRI1 PMID:31806676; IBA
- HSF A4A: enables, IPI with DREB26, ALAAT2, PGM, AT2G41225 PMID:30356219
- HSFA2: enables, IPI with MYB46 PMID:22037706; IPI with REV PMID:22037706; IPI with MYB46, REV PMID:25533953; IPI with FIE, EMF2 PMID:27650334; 3 more
- HSFA6B: enables, IPI with ARF18 PMID:30356219
- HSFA7A: enables, IPI with AT4G28370 PMID:25533953; IPI with GDH2 PMID:30356219
- HSFA8: enables, IPI with PHB PMID:31806676
- HSFB2A: enables, IPI with VND7, CYP98A3 PMID:25533953; IPI with WR3 PMID:30356219; IPI with IAA12, LBD4, BHLH32 PMID:31806676
- HSL1: enables, IPI with CYP83B1 PMID:25352272; IPI with BLH3, CYP83B1 PMID:25533953; IBA
- HY5: enables, IMP PMID:17001643; IPI with IPMI1 PMID:25352272; IPI with C4H, PAL1, IPMI1, HCT PMID:25533953
- HYH: enables, IPI with GDH2 PMID:30356219; IPI with AT1G68810 PMID:31806676
- IAA1: enables, IPI with PHB PMID:22037706; IPI with AT4G35160 PMID:25352272; IPI with PHB, AT4G35160 PMID:25533953; IPI with CLF PMID:27650334; 3 more
- IAA10: enables, IPI with PHV PMID:25533953; IPI with MSI1 PMID:27650334; IPI with PHV PMID:31806676; IBA
- IAA12 (AUX/IAA transcriptional regulator family protein): enables, IPI with MYB46 PMID:25533953; IBA
- IAA14 (indole-3-acetic acid inducible 14): enables, IPI with CLF PMID:27650334; IBA
- IAA16: enables, IPI with NRT1.1 PMID:30356219; IBA
- IAA2: enables, IPI with ARF6 PMID:30356219; IBA
- IAA28: enables, IPI with IRX1 PMID:25533953; IBA
- IAA30: enables, IPI with PHV, BLH3 PMID:25533953; IPI with SWN PMID:27650334; IPI with DREB26, ORS1, ALN, TOPP2 PMID:30356219; IPI with PHV PMID:31806676; 1 more
- IAA31: enables, IPI with SWN PMID:27650334; IBA
- IAA6: enables, IPI with SWN PMID:27650334; IPI with TOPP9 PMID:30356219; IBA
- IAA7: enables, IPI with PHB PMID:25533953; IPI with PHB PMID:31806676; IBA
- IAA9: enables, IPI with IPMI1 PMID:25352272; IPI with IPMI1 PMID:25533953; IPI with LBD4 PMID:31806676; IBA
- IBH1: enables, IPI with FMO GS-OX2 PMID:25352272; IPI with FMO GS-OX2 PMID:25533953; IBA; IEA
- ICE1: enables, IPI with ERF3 PMID:27923776
- IDD1: enables, IPI with REV PMID:22037706; IPI with PHV, PHB, REV PMID:25533953; IPI with PHV, PHB, REV PMID:31806676
- IDD14 (indeterminate(ID)-domain 14): enables, IDA PMID:21556057; IPI with AT1G64530, MDH PMID:30356219; IPI with LBD4, AT1G68810, PHB PMID:31806676
- IDD5: enables, IPI with AT1G14580, NAP PMID:27923776; IPI with LBD4 PMID:31806676
- ILR3: enables, IPI with SOT17, UGT74B1, IMD3, FMO GS-OX2 PMID:25352272; IPI with MYB52, SOT17, UGT74B1, RIC2 PMID:25533953; IPI with FIS2, FIE, SWN, MSI1 PMID:27650334; IPI with MYB12, SCR, NF-YC12 PMID:27923776; 4 more
- JMJ14: enables, IDA PMID:25578968
- JMJ18: enables, IPI with AT2G31790 PMID:25352272; IPI with AT2G31790 PMID:25533953
- KAN: enables, IPI with REV PMID:31806676; IEA; IBA
- KAN2: enables, IEA; IBA
- KAN3: enables, IEA; IBA
- KNAT1: enables, IPI with MP PMID:31806676
- KNAT6: enables, IPI with SHN3 PMID:27923776
- KNAT7: enables, IPI with PHB, PGSIP3 PMID:25533953; IPI with PHB PMID:31806676
- KNU: enables, IPI with REV PMID:31806676; IBA
- LBD15: enables, IPI with IRX9, IRX12, IRX1, IRX14 PMID:25533953
- LBD16: enables, IPI with CYP98A3, IRX6 PMID:25533953
- LBD37: enables, IPI with AMT2 PMID:30356219
- LBD4 (LOB domain-containing protein 4): enables, IPI with PFT1, TOPP1, CIPK8 PMID:30356219; IPI with BZR1 PMID:31806676
- LCL1: enables, IPI with PAL4, PAL4, AT4G28370, CESA4 PMID:25533953; IPI with GDH2 PMID:30356219
- LEP: enables, IPI with GXM3, IRX6 PMID:25533953; IPI with BZIP60, AT5G52660 PMID:27923776; IPI with MDH PMID:30356219
- LFY: enables, IPI with LBD4, PHB, BHLH32, ERL2 PMID:31806676; IBA
- LHY: enables, IDA PMID:19286557; IPI with ALAAT2 PMID:30356219; IPI with ASL9 PMID:31806676
- LOB (Lateral organ boundaries (LOB) domain family protein): enables, IPI with PHB, BHLH32 PMID:31806676
- LRL1: enables, IPI with BHLH32 PMID:31806676
- LRL3: enables, IPI with AT2G25650 PMID:27923776
- LZF1: enables, IPI with PMSR2 PMID:25352272; IPI with PHB, CYP98A3, PMSR2 PMID:25533953; IPI with NRT1.5, ACS4, ORS1, CCA1 PMID:30356219; IPI with PHB, ARF4 PMID:31806676
- MAC5C: enables, IPI with GH9A1 PMID:25533953
- MAF4: enables, IPI with IRX14, HCT, GH9A1 PMID:25533953
- MGP: enables, IPI with PHB PMID:22037706; IPI with NAP PMID:27923776; IPI with NAC032, ELF3, CNX2 PMID:30356219; IPI with LBD4, PHB, REV PMID:31806676
- MIF1: enables, IPI with TOPP4 PMID:30356219; IBA
- MMD1: enables, IDA PMID:27385818; IBA
- MOS1: enables, IDA PMID:29086441
- MP: enables, IDA PMID:19369397; IPI with VND7 PMID:25533953; IBA
- MUTE: enables, IPI with GDH2 PMID:30356219
- MYB1: enables, IPI with IRX14, IRX3 PMID:25533953
- MYB107: enables, IPI with 4CL1, IRX9 PMID:25533953; IPI with REV PMID:31806676
- MYB108: enables, IPI with FMO GS-OX1 PMID:25352272; IPI with FMO GS-OX1 PMID:25533953; IPI with SWN PMID:27650334; IPI with TOPP3, CNX2, TOPP4 PMID:30356219; 1 more
- MYB109: enables, IPI with NIA2, MSS1 PMID:30356219
- MYB112: enables, IPI with FMO GS-OX1 PMID:25352272; IPI with FMO GS-OX1 PMID:25533953; IPI with SWN PMID:27650334; IPI with TOPP3, CNX2, TOPP4, GDH2 PMID:30356219; 1 more
- MYB118: enables, IPI with IRX14, CESA4, GH9A1 PMID:25533953
- MYB12: enables, IPI with 4CL1, C4H PMID:25533953
- MYB122: enables, IPI with ACS4 PMID:30356219; IPI with PHB PMID:31806676; IEA
- MYB13: enables, IPI with 4CL1, IRX9, IRX3, HCT PMID:25533953
- MYB14: enables, IPI with IAA12 PMID:31806676
- MYB19: enables, IPI with MSI1 PMID:27650334; IBA
- MYB2: enables, IPI with FMO GS-OX1 PMID:25352272; IPI with 4CL1, FMO GS-OX1, IRX1 PMID:25533953; IPI with SWN PMID:27650334; IPI with TOPP3 PMID:30356219; 1 more
- MYB20: enables, IPI with 4CL1, C4H, HCT PMID:25533953; IPI with SUC2, ELF3, ALN PMID:30356219; IPI with AT1G68810 PMID:31806676; IBA; 1 more
- MYB23: enables, IPI with IRX1, IRX3 PMID:25533953; IPI with SWN PMID:27650334; IBA
- MYB28 (myb domain protein 28): enables, IPI with GSTF11, IPMI1, AOP2, BAT5 PMID:25352272; IPI with GSTF11, IPMI1, AOP2, BAT5 PMID:25533953; IPI with AT2G41225 PMID:30356219; IEA
- MYB29: enables, IPI with AOP2 PMID:25352272; IPI with CYP98A3, AOP2 PMID:25533953; IPI with BBX16, CCA1 PMID:30356219; IEA
- MYB3: enables, IPI with SUR1 PMID:25352272; IPI with 4CL1, SUR1, C4H, HCT PMID:25533953; IPI with ZFHD1, MYB12 PMID:27923776; IPI with CIPK8 PMID:30356219; 2 more
- MYB30: enables, IPI with 4CL1, IRX12, IRX14, IRX6 PMID:25533953
- MYB305: enables, IPI with FMO GS-OX1, SUR1, GSTF9 PMID:25352272; IPI with FMO GS-OX1, SUR1, GSTF9 PMID:25533953
- MYB32: enables, IPI with PGSIP3 PMID:25533953; IPI with G6PD3 PMID:30356219; IEA
- MYB34: enables, IPI with FMO GS-OX1, BCAT3 PMID:25352272; IPI with FMO GS-OX1, BCAT3 PMID:25533953; IPI with ALAAT2, ELF3, CNX2 PMID:30356219; IPI with PHB, BHLH32 PMID:31806676; 1 more
- MYB36: enables, IDA PMID:26124109
- MYB3R-3: enables, IPI with IRX9 PMID:25533953; IPI with PHV PMID:31806676
- MYB3R-4: enables, IPI with PAL4 PMID:25533953
- MYB4: enables, IPI with AT1G68810 PMID:31806676; IEA
- MYB40: enables, IPI with ELF3, AT2G41225 PMID:30356219; IEA
- MYB41: enables, IPI with 4CL1 PMID:25533953
- MYB42: enables, IPI with MIR166b PMID:21245844; IEA
- MYB46: enables, IPI with PMSR3 PMID:25352272; IPI with IRX1, IRX1, PMSR3, IRX3 PMID:25533953; IPI with NIA1 PMID:30356219; IBA; 1 more
- MYB48: enables, IPI with TOPP4 PMID:30356219; IEA
- MYB49: enables, IPI with 4CL1, IRX1, CESA4 PMID:25533953; IEA
- MYB50: enables, IPI with IRX14 PMID:25533953; IBA
- MYB51: enables, IPI with ARF18 PMID:30356219; IPI with AT1G68810 PMID:31806676
- MYB52: enables, IPI with CESA4 PMID:25533953; IPI with MSS1, SIZ1 PMID:30356219; IPI with GSK1, ERL2, TMO6 PMID:31806676
- MYB53: enables, IPI with 4CL1, IRX9 PMID:25533953
- MYB54: enables, IPI with TMO6 PMID:22037706; IPI with IRX3, CESA4 PMID:25533953; IPI with TMO6 PMID:31806676
- MYB55: enables, IPI with KNAT7 PMID:22037706; IPI with SUC2 PMID:30356219; IBA
- MYB56: enables, IPI with IPMI1 PMID:25352272; IPI with C4H, IPMI1, GLP10, AT4G28370 PMID:25533953; IPI with G6PD2, MSS1, WR3, SIZ1 PMID:30356219; IPI with GSK1, LBD4, AT1G68810, ERL2 PMID:31806676
- MYB57 (myb domain protein 57): enables, IPI with 4CL1 PMID:25533953
- MYB58: enables, IPI with FMO GS-OX1 PMID:25352272; IPI with 4CL1, 4CL1, FMO GS-OX1, C4H PMID:25533953; IPI with SUC2, TOPP3 PMID:30356219; IPI with AT1G68810 PMID:31806676; 1 more
- MYB59: enables, IPI with 4CL1 PMID:25533953; IEA
- MYB6: enables, IPI with AT1G68810 PMID:31806676; IEA
- MYB60: enables, IPI with 4CL1, IRX12, CYP98A3, IRX1 PMID:25533953
- MYB61 (myb domain protein 61): enables, IPI with SUC2, TOPP3 PMID:30356219; IPI with AT1G68810 PMID:31806676; IBA
- MYB63: enables, IPI with 4CL1, C4H, IRX1, CCoAOMT1 PMID:25533953; IPI with SUC2, BBX16, GLT1 PMID:30356219; IPI with AT1G68810 PMID:31806676; IEA
- MYB65: enables, IPI with IRX9 PMID:25533953; IPI with SWN PMID:27650334; IPI with LBD4, ERL2 PMID:31806676
- MYB7: enables, IPI with MYB68 PMID:27923776; IEA
- MYB70: enables, IPI with SOT17, AT2G25450, AT2G31790, AOP3 PMID:25352272; IPI with SOT17, AT2G25450, AT2G31790, AOP3 PMID:25533953; IPI with NAC032, WRKY66, AMS, AT2G40260 PMID:27923776; IPI with NLA, AFB3, DREB26, NAC1 PMID:30356219; 1 more
- MYB73: enables, IPI with VND7 PMID:22037706; IPI with CYP79F1, SOT17, IMD3, FMO GS-OX2 PMID:25352272; IPI with CYP79F1, SOT17, GUT2, IMD3 PMID:25533953; IPI with SWN, EMF2, MSI1 PMID:27650334; 2 more
- MYB74: enables, IPI with AT1G68810 PMID:31806676
- MYB76: enables, IPI with GSTF11, AOP2 PMID:25352272; IPI with GSTF11, AOP2 PMID:25533953; IPI with BBX16, CCA1 PMID:30356219; IEA
- MYB77: enables, IPI with FMO GS-OX4 PMID:25352272; IPI with FMO GS-OX4 PMID:25533953; IPI with AT2G13960, ERF13, KNAT5, TIP PMID:27650334; IPI with AT2G13960, ERF13, KNAT5, TIP PMID:27923776; 1 more
- MYB78: enables, IPI with SUR1 PMID:25352272; IPI with SUR1 PMID:25533953; IPI with TOPP3, ALAAT2, TOPP4 PMID:30356219; IPI with AT1G68810 PMID:31806676
- MYB83: enables, IPI with FMO GS-OX1 PMID:25352272; IPI with 4CL1, FMO GS-OX1, C4H, IRX1 PMID:25533953; IPI with SWN PMID:27650334; IPI with SUC2, TOPP3, ELF3, PGI1 PMID:30356219; 3 more
- MYB85 (myb domain protein 85): enables, IPI with 4CL1, C4H, IRX1, CCoAOMT1 PMID:25533953; IPI with ELF3 PMID:30356219; IPI with AT1G68810 PMID:31806676; IEA
- MYB86: enables, IPI with 4CL1, C4H, CCoAOMT1, HCT PMID:25533953; IPI with SWN PMID:27650334; IPI with SUC2 PMID:30356219; IPI with AT1G68810 PMID:31806676; 1 more
- MYB9: enables, IPI with SUC2, GLT1 PMID:30356219; IPI with AT1G68810 PMID:31806676
- MYB92 (myb domain protein 92): enables, IPI with 4CL1, CYP98A3, IRX1, HCT PMID:25533953; IPI with SUC2, ELF3 PMID:30356219; IPI with AT1G68810, PHB PMID:31806676
- MYB93: enables, IPI with SUC2 PMID:30356219; IPI with AT1G68810 PMID:31806676
- MYB94: enables, IPI with IRX1 PMID:25533953
- MYB98: enables, IDA PMID:17693534; IDA PMID:18410484; IPI with IRX3 PMID:25533953
- MYBR1: enables, IDA PMID:23067202; IDA PMID:23603962; IPI with ARF6 PMID:30356219; IPI with AT1G68810 PMID:31806676
- MYC2: enables, IPI with BCAT3 PMID:25352272; IPI with BCAT3, AT4G28370 PMID:25533953; IPI with WRKY71, AT3G25790 PMID:27923776; IPI with NST1 PMID:30242037; 1 more
- NAC001: enables, IPI with AMT2 PMID:30356219; IBA
- NAC003: enables, IPI with AT3G43430 PMID:22037706; IPI with ALAAT2, AMT2 PMID:30356219; IBA
- NAC007: enables, IPI with IRX6 PMID:25533953; IPI with GSR2, MDH, GDH2, GLT1 PMID:30356219; IBA
- NAC010 (NAC domain containing protein 10): enables, IPI with NAC083 PMID:25533953; IPI with BEL1 PMID:30356219; IPI with ERL2 PMID:31806676; IDA PMID:33908063; 2 more
- NAC012: enables, IPI with IRX1, CESA4 PMID:25533953; IBA
- NAC016: enables, IPI with ALAAT2, AMT2 PMID:30356219; IBA; IEA
- NAC017: enables, IPI with MSI1 PMID:27650334; IPI with TOPP3, ALAAT2 PMID:30356219; IBA; IEA
- NAC020: enables, IPI with MYB59 PMID:21245844
- NAC032: enables, IPI with 4CL1, PHB, CYP98A3, HCT PMID:25533953; IPI with AT3G23690, KNAT5 PMID:27923776; IPI with NLP7, GDH2, G6PD2, BEL1 PMID:30356219; IPI with PHB, REV PMID:31806676; 1 more
- NAC041: enables, IPI with GDH2 PMID:30356219; IBA
- NAC045: enables, IPI with HB52 PMID:21245844; IPI with ELF3 PMID:30356219; IPI with ERL2, REV PMID:31806676; IBA

GO term: transcription cis-regulatory region binding
Binding to a specific sequence of DNA that is part of a regulatory region that controls transcription of that section of the DNA. The transcribed region might be described as a gene, cistron, or operon.
Identifier: GO:0000976
Synonyms: transcription regulatory region sequence-specific DNA binding
Parent terms: is a transcription regulatory region nucleic acid binding; is a sequence-specific double-stranded DNA binding
Child terms with annotated genes: RNA polymerase II transcription regulatory region sequence-specific DNA binding (289); cis-regulatory region sequence-specific DNA binding (351); RNA polymerase III transcription regulatory region sequence-specific DNA binding (7); core promoter sequence-specific DNA binding (14); RNA polymerase I transcription regulatory region sequence-specific DNA binding (3); purine-rich negative regulatory element binding (1)
